inflammatory response
Sus scrofa, Gene Ontology annotations

The immediate defensive reaction (by vertebrate tissue) to infection or injury caused by chemical or physical agents. The process is characterized by local vasodilation, extravasation of plasma into intercellular spaces and accumulation of white blood cells and macrophages.

Identifier: GO:0006954
Parent terms: is a defense response
Child terms with annotated genes: leukocyte activation involved in inflammatory response (12); inflammatory response to antigenic stimulus (9); leukocyte migration involved in inflammatory response (7); acute inflammatory response (35); production of molecular mediator involved in inflammatory response (7); chronic inflammatory response (7); pyroptotic inflammatory response (17); inflammatory response to wounding (9); inflammasome-mediated signaling pathway (2); neuroinflammatory response (18)
Aspect: biological process
Evidence codes: IBA biological aspect of ancestor; IEA electronic annotation; ISS sequence or structural similarity

Genes annotated directly (3):
- CCL3L1 (chemokine (C-C motif) ligand 3-like 1): involved in, ISS; IBA
- CCRL2 (C-C motif chemokine receptor like 2): involved in, ISS; IBA
- TNFRSF1A (TNF receptor superfamily member 1A): involved in, IEA; IBA; ISS

Genes annotated directly: involved in, IEA (55):
- BDKRB1 (bradykinin receptor B1)
- BMP2 (bone morphogenetic protein 2)
- BMP6 (bone morphogenetic protein 6)
- BMPR1B (bone morphogenetic protein receptor type 1B)
- C3 (complement C3)
- C5 (complement C5)
- CASP1 (caspase 1)
- CCR3 (C-C motif chemokine receptor 3)
- CCR4 (C-C motif chemokine receptor 4)
- CCR7 (C-C motif chemokine receptor 7)
- CHADL (chondroadherin like)
- CSF1 (colony stimulating factor 1)
- CUL3 (cullin 3)
- CXCR3 (C-X-C motif chemokine receptor 3)
- CXCR6 (C-X-C motif chemokine receptor 6)
- CYBA (cytochrome b-245 alpha chain)
- DPEP1 (dipeptidase 1)
- ELF3 (E74 like ETS transcription factor 3)
- FBN1 (fibrillin 1)
- GATA3 (GATA binding protein 3)
- HRH4 (histamine receptor H4)
- IL17A (interleukin 17A)
- IL17B (interleukin 17B)
- IL17C (interleukin 17C)
- IL17D (interleukin 17D)
- IL17F (interleukin 17F)
- IL33R (interleukin 33 receptor)
- LOC100520329 (amine oxidase [copper-containing] 3)
- LOC110256000 (amine oxidase [copper-containing] 3)
- LOC110258579 (interleukin-1 beta-like)
- LOXL3 (lysyl oxidase like 3)
- MAP3K20 (mitogen-activated protein kinase kinase kinase 20)
- MTOR (mechanistic target of rapamycin kinase)
- ODAM (odontogenic, ameloblast associated)
- PJA2 (praja ring finger ubiquitin ligase 2)
- PXK (PX domain containing serine/threonine kinase like)
- PYCARD (PYD and CARD domain containing)
- RARRES2 (retinoic acid receptor responder 2)
- RELA (RELA proto-oncogene, NF-kB subunit)
- SCN11A (sodium voltage-gated channel alpha subunit 11)
- TAB2 (TGF-beta activated kinase 1 (MAP3K7) binding protein 2)
- THBS1 (thrombospondin 1)
- TLR1 (toll like receptor 1)
- TLR10 (toll like receptor 10)
- TLR2 (toll like receptor 2)
- TLR5 (toll like receptor 5)
- TLR6 (toll like receptor 6)
- TNF (tumor necrosis factor)
- TNFRSF1B (TNF receptor superfamily member 1B)
- TRAF3IP2 (TRAF3 interacting protein 2)
- TRIM14 (tripartite motif containing 14)
- VCAM1 (vascular cell adhesion molecule 1)
- VNN1 (vanin 1)
- WNK4 (WNK lysine deficient protein kinase 4)
- WNT5A (Wnt family member 5A)

Genes annotated directly: involved in, IEA; IBA (12):
- ACKR1 (atypical chemokine receptor 1)
- CCR5 (C-C motif chemokine receptor 5)
- IL18 (interleukin 18)
- IL1A (interleukin 1 alpha)
- AGTR2 (angiotensin II receptor type 2)
- LOC110255300
- IL1RN (interleukin 1 receptor antagonist)
- CCR2 (C-C motif chemokine receptor 2)
- TNFRSF4 (TNF receptor superfamily member 4)
- LOC110258578
- IL1B (interleukin 1 beta)
- CCR1 (C-C motif chemokine receptor 1)

Genes annotated directly: involved in, ISS (7):
- AIF1 (allograft inflammatory factor 1)
- CYBB (cytochrome b-245 beta chain)
- DSG1 (desmoglein 1)
- F2R (coagulation factor II thrombin receptor)
- KIT (KIT proto-oncogene, receptor tyrosine kinase)
- STAT3 (signal transducer and activator of transcription 3)
- TGFB1 (transforming growth factor beta 1)

Genes annotated directly: involved in, IBA (29):
AGTR1, AMCF-II, CCL14, CCL16, CCL19, CCL2, CCL22, CCL25, CCL26, CCL27, CCL4, CCL5, CCL8, CD44, CELA1, CXCL13, CXCL8, GPR141, IL13, LAT, LOC100520680, LRRD1, NOS2, PLAA, PPBP,
SPINK7, TAC1, TBXA2R, XCL1

Genes annotated directly: involved in, IBA; IEA (7):
- MAPKAPK2 (MAPK activated protein kinase 2)
- MFHAS1 (multifunctional ROCO family signaling regulator 1)
- AFAP1L2 (actin filament associated protein 1 like 2)
- ADAM8 (ADAM metallopeptidase domain 8)
- TLR4 (toll like receptor 4)
- IL6 (interleukin 6)
- NRROS (negative regulator of reactive oxygen species)

Genes annotated directly: involved in, IEA; ISS (4):
- ANXA1 (annexin A1)
- CD40LG (CD40 ligand)
- CHI3L1 (chitinase 3 like 1)
- HYAL1 (hyaluronidase 1)

Further genes annotated to more specific terms (79):
- A0A287AKL0
- A0A8W4FJ20
- ADAM17 (ADAM metallopeptidase domain 17)
- ADCY1 (adenylate cyclase 1)
- AGER (advanced glycosylation end-product specific receptor)
- AHSG (alpha 2-HS glycoprotein)
- ALOX5 (arachidonate 5-lipoxygenase)
- APCS (amyloid P component, serum)
- APIP (APAF1 interacting protein)
- APP (amyloid beta precursor protein)
- AZU1 (azurocidin 1)
- C1QA (complement C1q A chain)
- C5AR1 (complement C5a receptor 1)
- CASP3 (caspase 3)
- CASP6 (caspase 6)
- CCDC92 (coiled-coil domain containing 92)
- CD6 (CD6 molecule)
- CD83 (CD83 molecule)
- CHIA (chitinase acidic)
- CLU (clusterin)
- CNTF (ciliary neurotrophic factor)
- CTNNBIP1 (catenin beta interacting protein 1)
- CX3CR1 (C-X3-C motif chemokine receptor 1)
- ELANE (elastase, neutrophil expressed)
- F12 (coagulation factor XII)
- F1SV36
- F1SV37
- F3 (coagulation factor III, tissue factor)
- FCER1A (Fc epsilon receptor Ia)
- FCER1G (Fc epsilon receptor Ig)
- FCGR1A (Fc gamma receptor Ia)
- FCGR3A (Fc gamma receptor IIIa)
- GSDMA (gasdermin A)
- GSDMB (gasdermin B)
- GSDMD (gasdermin D)
- GSDME (gasdermin E)
- GSTCD (glutathione S-transferase C-terminal domain containing)
- GZMA (granzyme A)
- GZMB (granzyme B)
- HIF1A (hypoxia inducible factor 1 subunit alpha)
- HMGB2 (high mobility group box 2)
- HMOX1 (heme oxygenase 1)
- IFNG (interferon gamma)
- IL4R (interleukin 4 receptor)
- INS (insulin)
- ITIH1 (inter-alpha-trypsin inhibitor heavy chain 1)
- ITIH2 (inter-alpha-trypsin inhibitor heavy chain 2)
- ITIH3 (inter-alpha-trypsin inhibitor heavy chain 3)
- ITIH4 (inter-alpha-trypsin inhibitor heavy chain 4)
- ITIH5 (inter-alpha-trypsin inhibitor heavy chain 5)
- JAK2 (Janus kinase 2)
- LBP (lipopolysaccharide binding protein)
- LOC100151870 (gasdermin-C)
- LOC102165484 (gasdermin-A)
- LOC110260307
- LOC396842 (C-reactive protein, pentraxin-related)
- MDK (midkine)
- NFKBIZ (NFKB inhibitor zeta)
- NINJ1 (ninjurin 1)
- NLRP6 (NLR family pyrin domain containing 6)
- NPFF (neuropeptide FF-amide peptide precursor)
- NR3C1 (nuclear receptor subfamily 3 group C member 1)
- ORM1 (orosomucoid 1)
- PSEN1 (presenilin 1)
- PTN (pleiotrophin)
- S100A8 (S100 calcium binding protein A8)
- S100A9 (S100 calcium binding protein A9)
- SAA2 (serum amyloid A-2 protein)
- SAA3 (serum amyloid A-3 protein)
- SAA4 (serum amyloid A-4 protein)
- SIGIRR (single Ig and TIR domain containing)
- SLC18A2 (solute carrier family 18 member A2)
- SOD3 (superoxide dismutase 3)
- SYK (spleen associated tyrosine kinase)
- TLR3 (toll like receptor 3)
- TREM2 (triggering receptor expressed on myeloid cells 2)
- TRIM21 (tripartite motif containing 21)
- TYROBP (transmembrane immune signaling adaptor TYROBP)
- VPS54 (VPS54 subunit of GARP complex)
